regulation of definitive erythrocyte differentiation
Sus scrofa, Gene Ontology annotations

Any process that modulates the rate, frequency, or extent of definitive erythrocyte differentiation. Definitive erythrocyte differentiation occurs as part of the process of definitive hemopoiesis.

Identifier: GO:0010724
Synonyms: regulation of definitive erythropoiesis; regulation of definitive RBC differentiation; regulation of definitive red blood cell differentiation
Parent terms: is a regulation of erythrocyte differentiation
Regulates: regulates definitive erythrocyte differentiation
Aspect: biological process
Evidence codes: IEA electronic annotation

Genes annotated directly (2):
- GATA1 (GATA binding protein 1): involved in, IEA
- ZFPM1 (zinc finger protein, FOG family member 1): involved in, IEA
